Gene set: Butalbital
Species: Homo sapiens
Database: Harmonizome dataset HMDB Metabolites of Enzymes
Description: A member of the class of barbiturates that is barbituric acid in which the hydrogens at position 5 are substituted by an allyl group and an isobutyl group. Frequently combined with other medicines, such as aspirin, paracetamol and codeine, it is used for treatment of pain and headache. (Chemical Entities of Biological Interest Ontology, CHEBI_102524)
Link: http://www.hmdb.ca/metabolites/HMDB14386
Set type: metabolite
Association: protein-metabolite associations by manual literature curation
Measurement: association by literature curation

Genes (8):
- GRIA2 (glutamate ionotropic receptor AMPA type subunit 2)
- GABRA1 (gamma-aminobutyric acid type A receptor subunit alpha1)
- GABRA4 (gamma-aminobutyric acid type A receptor subunit alpha4)
- GABRA6 (gamma-aminobutyric acid type A receptor subunit alpha6)
- GABRA2 (gamma-aminobutyric acid type A receptor subunit alpha2)
- GABRA5 (gamma-aminobutyric acid type A receptor subunit alpha5)
- GRIK2 (glutamate ionotropic receptor kainate type subunit 2)
- GABRA3 (gamma-aminobutyric acid type A receptor subunit alpha3)
